# vitamin D metabolic process

Organism: Bos taurus
Source: Gene Ontology annotations
Aspect: biological process
Evidence codes: IBA biological aspect of ancestor; IDA direct assay; IEA electronic annotation

The chemical reactions and pathways involving vitamin D, any of a group of related, fat-soluble compounds that are derived from delta-5,7 steroids and play a central role in calcium metabolism. Specific forms of vitamin D include calciferol (ergocalciferol; vitamin D2) and cholecalciferol (calciol; vitamin D3).

Genes annotated directly (4):
- CYP11A1 (cytochrome P450 family 11 subfamily A member 1): involved in, IDA PMID:16817851
- CYP1A1 (cytochrome P450 family 1 subfamily A member 1): involved in, IEA
- CYP27B1 (cytochrome P450 family 27 subfamily B member 1): involved in, IEA
- GC (GC vitamin D binding protein): involved in, IBA

Further genes annotated to more specific terms (4):
CYP24A1, FGF23, CYP2R1, CYP27A1

Identifier: GO:0042359
Synonyms: vitamin D metabolism
Parent terms: is a steroid metabolic process
Child terms with annotated genes: vitamin D biosynthetic process (3); vitamin D catabolic process (3)
